P4HA2 (Homo sapiens): relations recorded in curated interaction databases

P4HA2 interacts with AICDA (IntAct/BioGRID) [PMID 30021884]; ALK (IntAct/BioGRID) [PMID 35384245]; ARAF (IntAct/BioGRID) [PMID 28514442]; ARVCF (IntAct/BioGRID) [PMID 28514442]; ATF2 (BIND) [PMID 15546613]; ATG4D (IntAct/BioGRID) [PMID 28514442]; ATG9A (BioGRID) [PMID 33961781]; ATXN2 (IntAct/BioGRID) [PMID 28514442]; BAG3 (IntAct/BioGRID) [PMID 28514442]; BCAR1 (IntAct/BioGRID) [PMID 28007913, 33001583]; BMI1 (IntAct) [PMID 34316702]; BZW2 (BioGRID) [PMID 35831314]; C15orf39 (IntAct/BioGRID) [PMID 28514442]; CALR3 (BioGRID) [PMID 34079125]; CCDC85C (IntAct/BioGRID) [PMID 28514442]; CCT2 (IntAct/BioGRID) [PMID 28514442]; CCT3 (IntAct/BioGRID) [PMID 28514442]; CCT6A (IntAct/BioGRID) [PMID 28514442]; CCT7 (IntAct/BioGRID) [PMID 28514442]; CDC6 (BIND) [PMID 16109380]; CEP170P1 (IntAct/BioGRID) [PMID 26496610]; CFTR (IntAct) [PMID 26618866, 36012204]; CHTF18 (IntAct/BioGRID) [PMID 28514442]; CLNK (IntAct/BioGRID) [PMID 25814554]; COL12A1 (BioGRID) [PMID 33961781].
P4HA2 interacts with COL14A1 (BioGRID) [PMID 33961781]; COL18A1 (BioGRID) [PMID 33961781]; COL1A1 (IntAct/BioGRID) [PMID 26848503, 28514442, 33961781]; COL8A1 (BioGRID) [PMID 33961781]; COL8A2 (BioGRID) [PMID 26186194, 28514442, 33961781]; CPSF2 (BioGRID) [PMID 33961781]; CPSF3 (IntAct/BioGRID) [PMID 26496610]; CPSF4 (IntAct/BioGRID) [PMID 28514442, 33961781]; CPSF6 (BioGRID) [PMID 35271311]; CREB3 (IntAct/BioGRID) [PMID 21516116, 31515488]; CSNK2A1 (BIND) [PMID 15893730]; CSNK2B (BIND) [PMID 15893730]; CTDP1 (BIND) [PMID 15893730]; CTU1 (IntAct/BioGRID) [PMID 28514442]; CUL3 (BioGRID) [PMID 35563538]; DISC1 (IntAct/BioGRID) [PMID 28514442]; DMWD (IntAct/BioGRID) [PMID 19615732]; DNAJB5 (IntAct/BioGRID) [PMID 28514442]; DNM2 (IntAct) [PMID 32814053]; DR1 (BIND) [PMID 15893730]; DRAP1 (BIND) [PMID 15893730]; DSCC1 (IntAct/BioGRID) [PMID 28514442]; E2F1 (BIND) [PMID 15706352]; E2F2 (BIND) [PMID 15706352]; E2F3 (BIND) [PMID 15706352].
P4HA2 interacts with E2F4 (BIND) [PMID 11799067, 15525513, 15706352, 15782160]; EIF4E2 (IntAct/BioGRID) [PMID 28514442]; ELP1 (BioGRID) [PMID 35831314]; ERCC3 (BIND) [PMID 15893730]; ERF (IntAct/BioGRID) [PMID 28514442]; ERFE (BioGRID) [PMID 33961781]; EXOSC8 (BioGRID) [PMID 35831314]; FAAP100 (IntAct/BioGRID) [PMID 28514442]; FAM20C (BioGRID) [PMID 32149426]; FAM83H (IntAct/BioGRID) [PMID 28514442]; FHL3 (IntAct/BioGRID) [PMID 25416956]; FIP1L1 (IntAct/BioGRID) [PMID 26496610, 33961781]; FOXF2 (IntAct/BioGRID) [PMID 28514442]; FOXM1 (BIND) [PMID 15654331]; GTF2F1 (BIND) [PMID 15893730]; GTSE1 (IntAct/BioGRID) [PMID 28514442]; H2AX (IntAct/BioGRID) [PMID 20000738]; HK1 (BioGRID) [PMID 31536960]; HSCB (IntAct/BioGRID) [PMID 28380382]; HULC (BioGRID) [PMID 32572027]; IFFO1 (IntAct/BioGRID) [PMID 28514442]; IQSEC1 (IntAct/BioGRID) [PMID 28514442]; IRS4 (IntAct/BioGRID) [PMID 25036637]; JUN (BIND) [PMID 15546613]; KBTBD4 (BioGRID) [PMID 35379950].
P4HA2 interacts with KDM5A (BIND) [PMID 15949438]; KIAA1671 (IntAct/BioGRID) [PMID 28514442]; KIF18B (IntAct/BioGRID) [PMID 28514442, 33961781]; KIF20A (BioGRID) [PMID 31586073]; KIF7 (IntAct/BioGRID) [PMID 28514442, 33961781, 35271311]; KRBA1 (BioGRID) [PMID 33961781]; LRRC59 (BioGRID) [PMID 34079125]; LURAP1 (IntAct/BioGRID) [PMID 30021884]; MAP7D1 (IntAct/BioGRID) [PMID 28514442, 33961781]; MAP7D2 (IntAct/BioGRID) [PMID 28514442]; MAPRE2 (BioGRID) [PMID 35831314]; MCM5 (BIND) [PMID 16109380]; MCM8 (IntAct/BioGRID) [PMID 28514442]; MED23 (BIND) [PMID 15893730]; MELK (IntAct/BioGRID) [PMID 28514442]; MORC2 (IntAct/BioGRID) [PMID 30021884]; MYC (BIND) [PMID 15944709]; MYO5C (IntAct/BioGRID) [PMID 28514442]; MYO9A (IntAct/BioGRID) [PMID 28514442]; NEK7 (IntAct/BioGRID) [PMID 27173435, 28514442]; OGT (BioGRID) [PMID 32994395]; ORC1 (BIND) [PMID 16109380]; ORC2 (BIND) [PMID 16109380]; ORC4 (BIND) [PMID 16109380]; P4HA1 (IntAct/BioGRID) [PMID 30021884].
P4HA2 interacts with P4HB (IntAct/BioGRID/HPRD) [PMID 7753822, 26186194, 26344197, 27173435, 30021884, 33961781]; PDIA4 (BioGRID) [PMID 34079125]; PIK3CB (IntAct/BioGRID) [PMID 28514442]; PKN3 (IntAct/BioGRID) [PMID 28514442]; POLD2 (IntAct/BioGRID) [PMID 28514442]; POLR2A (BIND) [PMID 15899964]; POLR2D (BIND) [PMID 15893730]; POLR3B (IntAct/BioGRID) [PMID 28514442]; PPIC (IntAct/BioGRID) [PMID 30021884]; PPL (BioGRID) [PMID 26344197]; PRKN (BioGRID) [PMID 35256949, 35509820]; PRRC2A (BIND/IntAct/BioGRID/HPRD) [PMID 14667819]; PSPC1 (BioGRID) [PMID 35271311]; RAVER1 (IntAct/BioGRID) [PMID 28514442]; RB1 (BIND) [PMID 15949438]; RBL2 (BIND) [PMID 15525513, 15949438]; RECQL4 (IntAct/BioGRID) [PMID 28514442]; RHOBTB1 (BIND) [PMID 15949438]; RICTOR (IntAct/BioGRID) [PMID 28514442]; RNF4 (BioGRID) [PMID 29180619]; RPS13 (IntAct/BioGRID) [PMID 30021884]; RYBP (IntAct) [PMID 34316702]; SACS (IntAct/BioGRID) [PMID 30021884]; SAV1 (IntAct/BioGRID) [PMID 28514442]; SCYL1 (IntAct/BioGRID) [PMID 27173435].
P4HA2 interacts with SEC16A (IntAct/BioGRID) [PMID 26496610]; SEC61B (BioGRID) [PMID 34079125]; SHKBP1 (IntAct/BioGRID) [PMID 28514442]; SMG8 (IntAct/BioGRID) [PMID 28514442]; SOX2 (BioGRID) [PMID 34732716]; SRMS (IntAct/BioGRID) [PMID 32707033]; SRP9 (BioGRID) [PMID 35271311]; STAT5A (BIND) [PMID 15735688]; STUB1 (IntAct/BioGRID) [PMID 28514442]; SUB1 (BIND) [PMID 15893730]; SYMPK (BioGRID) [PMID 33961781]; SYNE3 (BioGRID) [PMID 34079125]; SYNJ2BP (BioGRID) [PMID 31536960]; TAF1 (BIND) [PMID 15899964]; TAF1C (IntAct/BioGRID) [PMID 28514442]; TANGO6 (IntAct/BioGRID) [PMID 28514442]; TBP (BIND) [PMID 15893730]; TGOLN2 (BioGRID) [PMID 35696571]; TIGD5 (IntAct/BioGRID) [PMID 28514442, 33961781]; TMEM106B (BioGRID) [PMID 33545068]; TNS4 (IntAct/BioGRID) [PMID 25814554]; TRIM32 (IntAct/BioGRID) [PMID 28514442]; TRIM65 (IntAct/BioGRID) [PMID 28514442]; TRIM67 (BioGRID) [PMID 36215168]; TRMT1 (IntAct/BioGRID) [PMID 28514442].
P4HA2 interacts with TRMT44 (IntAct/BioGRID) [PMID 28514442]; TSC2 (IntAct/BioGRID) [PMID 28514442]; TSC22D4 (BioGRID) [PMID 26186194]; TSPYL4 (IntAct/BioGRID) [PMID 28514442, 33961781]; TSR3 (IntAct/BioGRID) [PMID 28514442]; TTC28 (IntAct/BioGRID) [PMID 28514442, 33961781]; USP54 (IntAct/BioGRID) [PMID 28514442]; UTP14A (IntAct/BioGRID) [PMID 28514442]; UTP3 (IntAct/BioGRID) [PMID 30021884]; VDAC2 (BioGRID) [PMID 31536960]; VPS13D (IntAct/BioGRID) [PMID 30021884]; WDR33 (IntAct/BioGRID) [PMID 28514442, 33961781]; WDR62 (IntAct/BioGRID) [PMID 28514442]; ZNF195 (IntAct/BioGRID) [PMID 28514442]; ZNF397 (BioGRID) [PMID 33961781]; ZNF865 (BioGRID) [PMID 33961781]; ZRANB1 (BioGRID) [PMID 35944360].